# birdshot chorioretinopathy

Organism: Mus musculus
Source: Alliance of Genome Resources disease annotations
Evidence codes: IEA electronic annotation

A posterior uveitis characterized by multiple small, hypopigmented, cream-colored choroidal lesions scattered symmetrically in the fundus primarily around the optic disc that presents in patients as blurred vision, floaters, photopsia, scotoma and nyctalopia.

Associated genes (17):
- H2-D1 (histocompatibility 2, D region locus 1): implicated via orthology, IEA based on HLA-B (Hsa)
- H2-K1 (histocompatibility 2, K1, K region): implicated via orthology, IEA based on HLA-B (Hsa)
- H2-L (histocompatibility 2, D region locus L): implicated via orthology, IEA based on HLA-B (Hsa)
- H2-M10.1 (histocompatibility 2, M region locus 10.1): implicated via orthology, IEA based on HLA-B (Hsa)
- H2-M10.2 (histocompatibility 2, M region locus 10.2): implicated via orthology, IEA based on HLA-B (Hsa)
- H2-M10.4 (histocompatibility 2, M region locus 10.4): implicated via orthology, IEA based on HLA-B (Hsa)
- H2-M2 (histocompatibility 2, M region locus 2): implicated via orthology, IEA based on HLA-B (Hsa)
- H2-M3 (histocompatibility 2, M region locus 3): implicated via orthology, IEA based on HLA-B (Hsa)
- H2-Q1 (histocompatibility 2, Q region locus 1): implicated via orthology, IEA based on HLA-B (Hsa)
- H2-Q10 (histocompatibility 2, Q region locus 10): implicated via orthology, IEA based on HLA-B (Hsa)
- H2-Q2 (histocompatibility 2, Q region locus 2): implicated via orthology, IEA based on HLA-B (Hsa)
- H2-Q4 (histocompatibility 2, Q region locus 4): implicated via orthology, IEA based on HLA-B (Hsa)
- H2-Q6 (histocompatibility 2, Q region locus 6): implicated via orthology, IEA based on HLA-B (Hsa)
- H2-Q7 (histocompatibility 2, Q region locus 7): implicated via orthology, IEA based on HLA-B (Hsa)
- H2-Q8 (histocompatibility 2, Q region locus 8): implicated via orthology, IEA based on HLA-B (Hsa)
- H2-T23 (histocompatibility 2, T region locus 23): implicated via orthology, IEA based on HLA-B (Hsa)
- Il2 (interleukin 2): marker via orthology, IEA based on IL2 (Hsa)

Identifier: DOID:0111079
Synonyms: birdshot chorioretinitis; birdshot retinochoroiditis; birdshot retinochoroidopathy; BSCR; vitiliginous choroiditis
Parent terms: is a chorioretinitis; is a White Dot Syndromes
